Nystagmus, End-Position
Homo sapiens, DisGeNET, all sources

UMLS: C0271390
Class: Disease or Syndrome

Score 0.1 to 0.3 (25):
- ATXN2 (ataxin 2)
- CACNA1A (calcium voltage-gated channel subunit alpha1 A)
- CACNB4 (calcium voltage-gated channel auxiliary subunit beta 4)
- FGF14 (fibroblast growth factor 14)
- GRID2 (glutamate ionotropic receptor delta type subunit 2)
- ATXN3 (ataxin 3)
- MRE11 (MRE11 double strand break repair nuclease)
- PRKCG (protein kinase C gamma)
- RFC1 (replication factor C subunit 1)
- ATXN1 (ataxin 1)
- SLC1A3 (solute carrier family 1 member 3)
- SPTBN2 (spectrin beta, non-erythrocytic 2)
- TBP (TATA-box binding protein)
- VLDLR (very low density lipoprotein receptor)
- XPA (XPA, DNA damage recognition and repair factor)
- STUB1 (STIP1 homology and U-box containing protein 1)
- AFG3L2 (AFG3 like matrix AAA peptidase subunit 2)
- SETX (senataxin)
- PIK3R5 (phosphoinositide-3-kinase regulatory subunit 5)
- ATXN10 (ataxin 10)
- COQ2 (coenzyme Q2, polyprenyltransferase)
- WWOX (WW domain containing oxidoreductase)
- APTX (aprataxin)
- TDP1 (tyrosyl-DNA phosphodiesterase 1)
- SPG11 (SPG11 vesicle trafficking associated, spatacsin)

Score below 0.1, mostly text-mined (1):
LY6E
